cardiolipin dehydrogenase (NAD+) activity
Bos taurus, Gene Ontology annotations

Catalysis of the reaction: a cardiolipin + NAD+ = a diphosphatidylglycerone + NADH + H+.

Identifier: GO:0160241
Parent terms: is a oxidoreductase activity, acting on the CH-OH group of donors, NAD or NADP as acceptor
Aspect: molecular function
Evidence codes: IEA electronic annotation

Genes annotated directly (1):
- HSD17B10 (hydroxysteroid 17-beta dehydrogenase 10): enables, IEA
